Organism: Arabidopsis thaliana
Source: Gene Ontology annotations
Aspect: cellular component
Further genes annotated only to more specific terms: 577
Evidence codes: IEA electronic annotation

Genes annotated directly: located in, IEA (8):
AT3G11070, AT3G44160, AT3G48620, AT5G05520, OEP80, TOC75-I, TOC75-III, TOC75-IV

GO term: outer membrane
The external membrane of Gram-negative bacteria or certain organelles such as mitochondria and chloroplasts; freely permeable to most ions and metabolites.
Identifier: GO:0019867
Parent terms: is a membrane
Child terms with annotated genes: organelle outer membrane (585)
